Disease: Retinitis Pigmentosa
Species: Homo sapiens
Database: DisGeNET, all sources
UMLS: C0035334
Class: Disease or Syndrome

Score 0.3 or more (104):
CFAP418 PDE6A PDE6B CRX RPGR RPE65 PDE6G LRAT ABCA4 IMPDH1 RHO ROM1 USH2A MERTK CRB1 EYS CNGB1 GUCY2D RP2 RPGRIP1 NRL RBP3 CLRN1 RDH12 SAG
SPATA7 CNGA1 ARL6 AIPL1 RGR REEP6 GUCA1B DHX38 IDH3A IDH3B OFD1 RP1 TULP1 PRPF8 SNRNP200 PRPF31 FAM161A CERKL NR2E3 CA4 MAK PRCD PRPF3 CHM RLBP1
PROM1 PCARE BBS1 BEST1 TOPORS ARL2BP KLHL7 DHDDS CYP4V2 BBS2 IFT140 PRPF6 IMPG2 HGSNAT CLN3 IFT172 SCAPER AHI1 TTC8 KIZ CDHR1 TTPA FLVCR1 ARL3 PRPF4
AGBL5 RP9 FSCN2 POMGNT1 SLC7A14 AHR NEK2 RBP4 TUB UNC119 ATF6 ABHD12 SEMA4A ZNF408 ZNF513 IFT88 CROCC NAALADL1 IRX5 PDAP1 ARHGEF18 PRTFDC1 KIAA1549 SLC37A3 C1QTNF5
GARIN4 CCZ1B UBAP1L FOXI2

Score 0.1 to 0.3 (155):
CRB2 NGF CEP250 CWC27 CCDC66 FGFR2 GRIN2B MT2A PTEN PRPH2 SLC6A6 AIFM1 KL AGTPBP1 MYO7A CEP290 GUCA1A RDH5 IQCB1 MSTO1 CDH23 BBS4 CACNA1A ATXN7 CFAP410
HADHA MT-ATP6 PEX1 MKKS SLC24A1 USH1C SDCCAG8 PNPLA6 BBS9 PANK2 RP1L1 BBS12 ACOX1 JAG1 AIRE ATP1A2 BCS1L CAV1 ERCC8 COX6B1 COX7B COX8A COX10 COX15 CTNS
ECHS1 ERCC3 ERCC6 ERG GSS HADHB HADH HCCS MT-ND1 MT-ND2 MT-ND3 MT-ND4 MT-ND5 MT-ND6 MT-TK MT-TL1 MT-TN MT-TS1 MT-TV MT-TW TRIM37 NDUFA2 COXFA4 NDUFA9 NDUFA10
NDUFS1 NDUFS2 NDUFS3 NDUFV1 NDUFS4 NDUFS8 NDUFV2 NPHP1 PRDX1 PDHA1 PHYH PRPH PEX2 PEX5 SCN1A SCO1 SDHA SDHB SDHD SLC19A1 SURF1 TST WFS1 ALMS1 LARGE1
POMT1 IFT27 POLR3A FASTKD2 TRIM32 TTLL5 PHF3 ZFYVE26 AMACR MMACHC GMPPB POMT2 RRM2B WDPCP NDUFA13 TACO1 LIPT1 NDUFB11 LZTFL1 CNGB3 NCAPG2 MKS1 BBS7 RCBTB1 FOXRED1
NGLY1 NDUFA12 NDUFAF5 FKRP BBS10 SLC19A3 COL18A1 TMEM14B COA8 COX14 NDUFAF2 BBIP1 PRRT2 CYGB COX20 CLRN1-AS1 MTFMT BBS5 NDUFAF6 NIPAL1 ARL13B RNASEH1 ZDHHC24 MFSD8 VSX2
NDUFS7 SDHAF1 PET100 CFAP418-AS1 CDH23-AS1

Score below 0.1, mostly text-mined (287):
PLXNA2, LSM2, CLU, DHX16, TRNT1, PCDH15, MFRP, KLK3, CLTA, CNTF, PTPRC, SIGMAR1, SLU7, NXNL1, MYP2, PLAG1, PROS1, RPE, TIMP3, NPEPPS, NT5C2, PSAT1, NPHP4, ACTB, PLIN2,
ADRA1A, ADRA2B, ALDH3A2, ARL2, BRS3, RCC1, ATN1, EDN1, EDNRA, EPO, FANCF, GNAT1, GPR42, GSN, HIF1A, HK1, HSPA4, INS, MMP9, MVK, CNOT3, OTC, OTX2, PDC, SERPINF1,
GRK1, ATXN2, SFRP2, SOD3, SSTR4, STC1, VCP, USP9X, LPAR2, SLC19A2, CXCR6, RRH, RIMS1, EXOSC2, COG4, ADIPOR1, NSMCE3, ACKR3, CC2D2A, WDR19, LPCAT1, OPN4, LCA5, AAVS1, ABO,
ADH7, AMFR, APOB, APOE, ABCC6, ARR3, ARRB2, ALDH7A1, BCL2, BMP4, BSG, C1QBP, C3, C5AR1, CACNA1F, CACNA1S, CANX, FLVCR2, CD44, CD74, COL2A1, CORD1, CP, CRK, CRYAB,
MAPK14, CTNNB1, CYBB, CYLD, ACE, CFD, DNMT3A, DUSP6, E2F1, EGF, ERBB2, ERN1, ETV5, FASN, FBN2, FGF2, FGF5, FN1, FRZB, G6PD, GDF2, GDNF, GJB2, GK, GLO1,
GRB10, GRM1, GRM5, HGF, HK2, HMOX1, HSP90AA1, IDH2, IFNG, IGF1, CCN1, IL1A, IL1B, IL2RA, IL6, CXCL8, IMPA1, ING1, INSR, ISG20, LAMP1, LTB, SMAD4, MAP1A, MDH1,
MEIS2, RAB8A, MMP2, MSR1, MT-CYB, MYC, NAGLU, NFE2L2, NPTX2, PDGFRB, CFP, PGF, PIM1, PKNOX1, PLAU, PMM2, POLG, PRKCG, MAPK1, PRNP, HTRA1, ALDH18A1, RAC1, RASGRF1, RBP1,
RCVRN, RPS6, RPS6KB1, S100A6, CCL2, CX3CL1, SEC14L1, SFRP5, SFTPD, SGSH, SLC2A1, SNCA, SNRPB, SOD1, SOS1, STATH, ELOVL4, DYNLT3, THBS2, TIMP1, TIMP2, TSPAN7, TMPRSS2, TNF, TP53,
TSC1, USH1E, ZFP36, ZNF132, PAX8, AIMP2, USP11, SMC1A, BRAP, DGKE, HSD17B6, FGF18, SYNJ1, SMC3, ARHGEF2, CRLF1, SNAP29, EFTUD2, GRAP2, EIF2AK3, KNTC1, HDAC4, PHYHIP, PLEKHM1, HEPH,
AKT3, PPIH, AHSA1, ARPP21, MAPRE3, ARC, SIRT1, TMED3, SH3BP4, WHRN, RNF19A, POLDIP2, NOC2L, NPHP3, INVS, C5AR2, KLF15, SETD2, ENFL2, RDH11, DCUN1D1, CYCS, DNAJC17, TENT5A, TWNK,
SLC2A4RG, TBX20, PNPLA2, KIDINS220, NGB, MPP4, NYX, TNMD, CENPK, TUT1, FTO, ELOVL6, ALG12, COQ8B, PDZD7, HKDC1, PITPNM3, ADGRV1, CEP78, GNPTG, DNER, TWIST2, GRK7, POC5, NRG4,
SAMD11, JAKMIP1, CENPV, ARSI, RD3, SAMD7, ARMS2, LIN28B, GUCY2EP, MIR204, MFT2, H3P22
